microRNA set: GO2000060 positive regulation of protein ubiquitination involved in ubiquitin dependent protein catabolic process
Species: Homo sapiens
Database: miEAA, miRWalk GO mature

microRNAs (53):
hsa-let-7c-5p, hsa-let-7e-5p, hsa-miR-101-3p, hsa-miR-103a-3p, hsa-mir-106a, hsa-mir-106b, hsa-miR-106b-5p, hsa-miR-107, hsa-miR-124-3p, hsa-miR-128-3p, hsa-miR-138-5p, hsa-miR-141-3p, hsa-miR-144-3p, hsa-miR-16-5p, hsa-miR-17-5p, hsa-miR-181b-5p, hsa-miR-18a-3p, hsa-miR-18a-5p, hsa-miR-193a-3p, hsa-miR-193b-3p, hsa-miR-197-3p, hsa-miR-19a-3p, hsa-miR-19b-3p, hsa-miR-20a-5p, hsa-miR-21-5p,
hsa-miR-214-3p, hsa-miR-216a-5p, hsa-miR-217-5p, hsa-miR-22-3p, hsa-miR-221-3p, hsa-miR-222-3p, hsa-miR-223-3p, hsa-miR-23a-3p, hsa-miR-23b-3p, hsa-miR-25-3p, hsa-miR-26a-5p, hsa-miR-27a-3p, hsa-miR-29a-3p, hsa-miR-29b-3p, hsa-miR-320a-3p, hsa-miR-320c, hsa-miR-335-5p, hsa-miR-425-5p, hsa-miR-484, hsa-miR-494-3p, hsa-miR-519a-3p, hsa-miR-519c-3p, hsa-miR-519d-3p, hsa-miR-590-3p, hsa-miR-7-5p,
hsa-miR-769-3p, hsa-miR-92a-3p, hsa-miR-93-5p
